Organism: Xenopus laevis
Source: Gene Ontology annotations
Aspect: molecular function
Evidence codes: IEA electronic annotation

Genes annotated directly (2):
- pdss1.L: enables, IEA
- pdss1.S: enables, IEA

GO term: all-trans-decaprenyl-diphosphate synthase activity
Catalysis of the reaction: 7 isopentenyl diphosphate + (2E,6E)-farnesyl diphosphate = all-trans-decaprenyl diphosphate + 7 diphosphate.
Identifier: GO:0097269
Synonyms: (2E,6E)-farnesyl-diphosphate:isopentenyl-diphosphate farnesyltranstransferase activity; 2-trans,6-trans-farnesyl diphosphate activity
Parent terms: is a prenyl diphosphate synthase activity
